# abnormal mammary gland connective tissue morphology

Organism: Mus musculus
Source: Mouse Genome Informatics, Mammalian Phenotype annotations of single-gene genotypes

any structural anomaly of the fibrous supportive tissue of the mammary gland

Genes whose perturbation gives this phenotype (1):
- Plg (plasminogen): Plg<tm1Jld>/Plg<tm1Jld> PMID:11003846

Identifier: MP:0009507
Parent terms: is a abnormal mammary gland morphology
